Gene list: positive regulation of protein depolymerization
Species: Homo sapiens
Database: Harmonizome dataset GO Biological Process Annotations 2015
Description: Any process that activates or increases the frequency, rate or extent of protein depolymerization. (Gene Ontology, GO_1901881)
Link: http://amigo.geneontology.org/amigo/term/GO:1901881
Set type: biological process

Genes (15):
CARMIL1, CFL1, CFL2, DSTN, F2RL1, KATNB1, NES, PDXP, PLEK, SEMA5A, SLN, SPAST, STMN2, SYNJ1, TRPV4
